Organism: Homo sapiens
Source: DSigDB
Evidence: ChEMBL activity

Targets (1):
- CYP1A2 (cytochrome P450 family 1 subfamily A member 2): AC50 1584.89 nM

Compound: 4-Benzyloxyphenol
